Organism: Homo sapiens
Source: ChEA3 tissue library, other lower GI
Content: genes co-expressed with the factor in samples of this tissue

Co-expressed genes (300):
MCRIP1, POLR2E, RPUSD2, PTPN23, SF3B2, HM13, VPS72, SYS1, TMEM222, ZNF771, TSG101, TMED9, SLC35H1, NAPA, HAX1, CSNK2B, SF3B4, MOB3A, MRPL4, SMPD1, GTF3C5, GPANK1, MED16, GSTP1, SF3B5,
KDELR1, TMEM147, LMAN2, FARSA, DDX24, BCKDK, TBCB, MCAT, SMARCB1, URM1, SSR2, TIMM44, EIF3G, PSMD4, MBD3, NT5C, COMMD5, DNTTIP1, PAFAH1B3, CYB5R3, MRPL28, DYRK1B, DAXX, B4GALT3, PLOD3,
PRPF6, MLST8, LMF2, TIGD5, DCPS, HAUS8, FIBP, DAD1, IFITM3, DCTPP1, TMEM39B, VEGFB, NKIRAS2, PSMB6, ACD, CCDC167, CCDC97, PCIF1, STOML2, ERGIC3, CNPY3, NDUFS6, GPS1, SCAMP3, IFITM1,
CENPB, PES1, YIPF3, CD2BP2, RNF167, SLX9, ATP6V1E1, PSMB7, RP11-468E2.4, HOMER3, EIF1, RPS5, NUDCD3, BUD31, ATP5MC2, NELFA, MRPS18A, CTU2, ARFRP1, PSMC3, PLD3, SLC25A6, TXNL4A, TEX264, SCAMP2,
MRPL37, CCDC107, ANAPC11, PTPA, SSU72, RELA, PRMT1, MOSPD3, DHX30, RPS25, SIRT6, PACS1, MYDGF, PRDX5, GCK, VPS25, CREB3, RRP9, ERCC1, RPL11, PSMA7, MEA1, PPP1R37, ALG12, RNPS1,
RPL27A, UBXN6, CDC42EP2, PEF1, BABAM1, DPM2, SCAMP4, SGTA, SAP30BP, CLTA, EIF3K, FBXL9P, GNL1, PMVK, RBX1, SPRYD3, TADA3, HDAC11, UBE2M, PSMB2, DCTN2, EIF3I, LRPAP1, OTUD5, MED25,
PPP5C, SARS1, CDIPT, TAF6, CTDNEP1, GPX4, MDH2, RHOC, TMEM179B, DOLK, NUDC, RNASEK, RPS13, CD99, MRPL51, ACTR1A, NDUFB9, PML, TMUB2, SCAF1, KXD1, PIGU, RUVBL2, SLC27A3, MRPL20,
MRPL11, PIN1, CCDC12, ZNF628, OTUB1, RPL27, CD63, ENTREP3, CHID1, RAD23A, STIP1, SCYL1, RPL41, NOC2L, NMT1, RNF25, DNAJC30, NDUFB4, TMEM53, SNRPD2, ATG9A, MRPL38, LSM4, CERS5, TOMM6,
SLC29A3, NUP62, NUDT16L1, CRCP, FUNDC2, TIMM13, GRWD1, MANBAL, NFIC, WDR83OS, AP2S1, TMEM205, COX8A, IFITM2, B3GAT3, PPP1CA, ELOF1, NDUFB7, DYNLL1, RABAC1, PPP2R1A, NTMT1, SNRPN, DYNLRB1, MAF1,
RPS29, STK16, SSR4, CAPZB, ABCF2, IDH3G, MAP1S, DMAC2, PARK7, AUP1, RPS17, PPIB, PIN4, POLD4, PFDN2, PRRT3, TMEM208, CYB561D2, SMIM7, FIS1, BANF1, MICOS13, RPS12, RPS11, POLD2,
UBL7, ADRM1, USE1, NDUFA6, TGFB1I1, MAP1LC3A, NLRX1, HIGD2A, CNPY2, ATP6V0E1, BTBD2, G6PC3, PIAS4, RPS15, PSMB5, NCDN, SLC35F6, PSMB10, SORBS3, SH3BGRL3, RPL36AL, FDX2, NAA10, PSMD8, PIGT,
NHP2, RNH1, AURKAIP1, FAU, CARD19, WDR46, PKIG, MRPL43, RHOD, NRBP1, MRPS12, COA3, EEFSEC, SMYD3, RPL18, S100A11, REX1BD, SNRPB, PSME1, CCDC124, MRPL22, SMIM12, ELP6, TIMP1, NDUFB10

Transcription factor: ZNF48 (zinc finger protein 48)
